# Abnormal Motor Coordination/Balance MP:0001516

Organism: Mus musculus
Source: Enrichr library MGI Mammalian Phenotype Level 4 2024
Set type: genes associated with a phenotype
Resource: http://www.informatics.jax.org/

Genes (113):
Abca2, Abcd1, Abcd2, Abl2, Actb, Adgrg6, Agtpbp1, Anapc7, Araf, Atcay, Atp13a2, Atp2b2, Atp6v0a4, Atp8a2, Atxn7, Bdnf, Bhlhe22, Cacna1a, Cacna2d2, Canx, Cdh4, Cep43, Cers5, Chchd2, Chd7,
Cldn12, Clp1, Cntn1, Cntnap1, Cntnap2, Col1a1, Cox6a1, Cpe, Dab1, Dlgap4, Dnajc5, Drd3, Drg2, Dst, En2, Fzr1, Gnaq, Grid2, Grm5, Hgs, Hprt1, Hsd17b1, Htt, Ighmbp2, Itga8,
Jmjd6, Kcna1, Kcnj10, Kcnj15, Kcnj6, Kcnk3, Kcnn2, Kif1a, Kif1b, Lama2, Lmx1a, Lpin1, Lrrk2, Ltn1, Lynx1, Maoa, Mapt, Mecp2, Mgat2, Mplkip, Psap, Mtcl1, Myo1h, Napa, Ndufs4,
Nlgn3, Nova1, Npy6r, Nrep, Ntf3, Oca2, Park7, Pcdh15, Pde10a, Pitpna, Pitrm1, Pitx3, Pla2g6, Plcl1, Pou4f3, Ppt1, Prdm8, Pmp22, Rab3c, Rap2b, Reln, Scn8a, Shank3, Sigmar1, Slc12a2,
Slc1a3, Slc20a2, Smc6, Spg7, Syn3, Th, Tlr4, Tnf, Vac14, Vwa1, Wnt1, Zdhhc13, Zfp423
